Organism: Homo sapiens
Source: GTRD 20.06 (part 1 of 4)
Method: at least one ChIP-seq meta-cluster of the factor in the promoter, -1000 to +100 bp from the transcription start site

Bound genes (12476):
A1BG A1BG-AS1 AAAS AADAT AAGAB AAK1 AAMDC AAMP AANAT AAR2 AARD AARS1 AARS2 AARSD1 AASDH AATBC AATF ABAT ABCA11P ABCA15P ABCA17P ABCA2 ABCA3 ABCA5 ABCA7
ABCB10 ABCB6 ABCB8 ABCB9 ABCC11 ABCC12 ABCC3 ABCC4 ABCC5 ABCD3 ABCE1 ABCF2 ABCF3 ABCG2 ABCG4 ABHD1 ABHD11 ABHD13 ABHD14A-ACY1 ABHD14B ABHD16A ABHD17B ABHD2 ABHD3 ABHD4
ABHD5 ABHD8 ABI1 ABI2 ABITRAM ABL1 ABL2 ABLIM3 ABR ABRAXAS1 ABT1 ABTB1 AC001226.1 AC002310.2 AC002310.4 AC002456.1 AC002470.1 AC004156.1 AC004257.1 AC004528.2 AC004771.3 AC004771.4 AC004803.1 AC004825.2 AC004839.2
AC004869.2 AC004895.1 AC004908.2 AC005180.2 AC005229.4 AC005288.1 AC005332.4 AC005342.1 AC005355.1 AC005479.1 AC005486.1 AC005523.1 AC005537.1 AC005586.2 AC005614.1 AC005618.1 AC005625.1 AC005696.1 AC005703.1 AC005786.2 AC005837.4 AC005912.2 AC006026.3 AC006058.3 AC006116.9
AC006213.2 AC006238.1 AC006299.1 AC006449.6 AC006504.7 AC006581.1 AC006960.3 AC007250.1 AC007513.1 AC007656.2 AC007663.3 AC007671.1 AC007686.3 AC007834.1 AC007881.3 AC008063.2 AC008115.1 AC008115.3 AC008147.1 AC008406.3 AC008429.3 AC008438.2 AC008443.4 AC008543.5 AC008567.2
AC008572.1 AC008608.2 AC008622.2 AC008676.1 AC008686.1 AC008734.2 AC008735.2 AC008738.1 AC008764.6 AC008897.2 AC009053.2 AC009061.1 AC009118.2 AC009126.1 AC009133.2 AC009133.4 AC009163.7 AC009309.1 AC009495.2 AC009509.2 AC009720.1 AC009812.1 AC009961.1 AC010271.2 AC010319.3
AC010336.1 AC010487.3 AC010654.1 AC010729.2 AC010761.2 AC010761.5 AC010761.6 AC010997.5 AC011445.2 AC011450.1 AC011466.1 AC011468.5 AC011481.1 AC011495.3 AC011498.1 AC011601.1 AC012313.9 AC012368.1 AC012485.1 AC012508.2 AC012615.1 AC013394.1 AC013451.2 AC013565.3 AC013726.1
AC015574.1 AC015631.1 AC015813.4 AC015849.2 AC015912.3 AC016027.1 AC016257.1 AC016738.1 AC016773.1 AC016831.1 AC017083.1 AC017100.1 AC018521.3 AC018761.2 AC018926.1 AC018926.2 AC019131.1 AC019211.1 AC020659.2 AC020765.2 AC020910.5 AC020922.4 AC020978.5 AC021016.3 AC021549.1
AC021594.2 AC022007.1 AC022098.2 AC022098.4 AC022146.2 AC022154.1 AC022364.1 AC022509.3 AC022509.4 AC022613.2 AC022784.3 AC022916.1 AC022916.4 AC023509.3 AC024267.6 AC024651.2 AC025048.1 AC025262.1 AC025283.2 AC025287.2 AC025580.3 AC025766.1 AC026191.1 AC026202.2 AC026401.2
AC026471.1 AC026691.1 AC026770.1 AC026803.2 AC027031.2 AC027307.1 AC027644.3 AC027682.4 AC027682.6 AC034102.3 AC034102.6 AC040914.1 AC048341.2 AC051619.8 AC053503.5 AC064801.1 AC064807.3 AC067750.1 AC067930.1 AC068205.2 AC068295.1 AC068418.1 AC068473.5 AC068580.1 AC068724.1
AC068831.6 AC068987.2 AC069148.1 AC069185.1 AC069213.1 AC073263.2 AC073314.1 AC073389.1 AC073508.3 AC073842.1 AC073842.2 AC073896.4 AC073957.1 AC074032.1 AC074044.1 AC074099.1 AC074135.1 AC078846.1 AC078962.1 AC079305.1 AC079305.3 AC079313.2 AC079447.1 AC079610.1 AC079790.1
AC080013.5 AC083843.2 AC083880.1 AC083900.1 AC084018.1 AC084018.2 AC084125.1 AC084809.1 AC087239.1 AC087289.2 AC087388.1 AC087392.5 AC087623.2 AC090360.1 AC090607.5 AC090617.3 AC090630.1 AC090826.2 AC090922.1 AC090948.2 AC091045.1 AC091062.1 AC091133.3 AC091212.1 AC091271.1
AC092143.2 AC092171.4 AC092279.1 AC092295.1 AC092431.1 AC092675.1 AC092720.1 AC092807.3 AC092944.1 AC093010.2 AC093249.2 AC093503.1 AC093512.1 AC093677.2 AC093904.1 AC096649.1 AC097532.2 AC099541.1 AC099811.5 AC100791.1 AC100793.2 AC100835.1 AC103702.1 AC103724.3 AC103925.1
AC103952.1 AC104123.1 AC104506.1 AC104564.2 AC104662.2 AC105137.2 AC105935.1 AC106028.2 AC106789.1 AC108142.1 AC108693.2 AC110285.5 AC110285.6 AC110769.2 AC112236.2 AC114271.1 AC114489.1 AC114956.3 AC116021.1 AC116036.2 AC116351.2 AC117383.1 AC117394.2 AC118553.1 AC118754.2
AC120024.1 AC120498.9 AC121757.1 AC123595.2 AC124067.4 AC127002.2 AC128709.1 AC131235.3 AC132872.2 AC133550.3 AC133552.5 AC134043.2 AC134349.1 AC134682.1 AC134772.1 AC135048.3 AC135050.4 AC135050.5 AC137590.2 AC137630.3 AC138207.4 AC139149.1 AC139530.1 AC140725.1 AC142472.1
AC145124.1 AC145285.3 AC145285.6 AC147067.1 AC211476.2 AC231533.1 AC233280.1 AC233992.3 AC242426.2 AC242426.3 AC243547.2 AC243571.2 AC243585.2 AC243829.1 AC244453.2 AC245014.1 AC245052.1 AC246785.3 AC254629.1 AC254633.1 ACAA1 ACAA2 ACACA ACACB ACAD11
ACAD8 ACAD9 ACADM ACADSB ACAP1 ACAP2 ACAP3 ACAT2 ACBD3 ACBD4 ACBD5 ACBD7 ACCS ACD ACE ACER2 ACER3 ACHE ACIN1 ACKR2 ACLY ACO1 ACO2 ACOT11 ACOT13
ACOT2 ACOT7 ACOT9 ACOX1 ACOX2 ACOX3 ACP1 ACP2 ACSF3 ACSL1 ACSL3 ACSL4 ACSS2 ACTA2 ACTB ACTG1 ACTG1P25 ACTL6A ACTL6B ACTMAP ACTN1 ACTN3 ACTN4 ACTR10 ACTR1B
ACTR2 ACTR3 ACTR3B ACTR5 ACTR6 ACVR1 ACVR1B ACVR1C ACVR2A ACVR2B ACY1 ACYP1 ADA ADAM10 ADAM11 ADAM12 ADAM15 ADAM17 ADAM19 ADAM9 ADAMTS1 ADAMTS10 ADAMTS14 ADAMTS17 ADAMTS7
ADAMTSL4 ADAMTSL5 ADAP1 ADAP2 ADAR ADARB1 ADAT1 ADAT2 ADAT3 ADCK1 ADCK2 ADCK5 ADCY3 ADCY7 ADCY9 ADD2 ADD3 ADD3-AS1 ADGRA2 ADGRA3 ADGRB2 ADGRB3 ADGRD2 ADGRE3 ADGRF3
ADGRG1 ADGRG6 ADGRL1 ADGRL1-AS1 ADHFE1 ADISSP ADK ADNP ADNP2 ADORA2A ADPGK ADPGK-AS1 ADPRM ADPRS ADRA1D ADRA2B ADRM1 ADSL ADSS1 ADSS2 AEBP1 AEBP2 AEN AF111167.1 AF129075.2
AF131216.4 AF213884.3 AFAP1L1 AFDN AFF1 AFF3 AFG1L AFG2A AFG2B AFG3L1P AFG3L2 AFMID AFTPH AGA AGAP1 AGAP2-AS1 AGAP3 AGBL2 AGBL5 AGFG1 AGFG2 AGGF1 AGK AGK-DT AGO1
AGO3 AGO4 AGPAT1 AGPAT2 AGPAT3 AGPAT5 AGRN AGTPBP1 AGTRAP AHCTF1 AHCY AHCYL1 AHCYL2 AHDC1 AHI1 AHI1-DT AHNAK AHRR AHSA1 AHSA2P AIDA AIFM1 AIFM2 AIG1 AIMP2
AIP AIRIM AJUBA AK1 AK2 AK3 AK4 AK5 AK6 AK7 AKAIN1 AKAP1 AKAP1-DT AKAP10 AKAP11 AKAP17A AKAP19 AKAP2 AKAP3 AKAP7 AKAP8 AKAP9 AKIP1 AKIRIN1 AKIRIN2
AKNA AKNAD1 AKR1A1 AKR1B1 AKR1D1 AKR7A2 AKT1 AKT1S1 AKT2 AKT3 AKTIP AL008635.1 AL020997.2 AL021408.1 AL021878.2 AL022313.2 AL023284.4 AL023803.3 AL023806.1 AL023881.1 AL031432.3 AL031665.2 AL031668.1 AL031848.2 AL033528.2
AL034548.1 AL035420.3 AL049597.2 AL049780.2 AL049796.1 AL080276.2 AL109614.1 AL109811.4 AL109945.1 AL117332.1 AL118558.3 AL121761.1 AL121906.1 AL121944.1 AL122125.1 AL132801.1 AL132857.1 AL133346.1 AL133396.2 AL136131.3 AL136141.1 AL136172.1 AL136301.1 AL136987.1 AL137009.1
AL137060.3 AL137071.1 AL137856.1 AL138762.1 AL138831.1 AL138831.2 AL138895.1 AL138963.1 AL139099.4 AL139161.1 AL139288.1 AL139384.2 AL139412.1 AL139424.1 AL157400.5 AL157813.1 AL157888.1 AL157904.1 AL158151.3 AL158152.2 AL158211.3 AL158835.2 AL160291.1 AL161729.1 AL161756.1
AL161785.3 AL161937.1 AL162171.1 AL163953.1 AL353651.1 AL353708.1 AL353708.3 AL353771.1 AL353801.3 AL354811.1 AL354824.1 AL355001.2 AL355073.1 AL355075.4 AL356441.1 AL356488.2 AL356859.1 AL357033.3 AL357314.1 AL357673.2 AL358334.1 AL358472.4 AL358790.1 AL359182.1 AL359710.1
AL359711.2 AL365181.1 AL365295.1 AL365436.2 AL390254.1 AL390816.2 AL390860.1 AL391262.1 AL392046.1 AL442128.2 AL445490.1 AL449266.1 AL449423.1 AL451085.1 AL499627.1 AL512288.1 AL512598.1 AL512625.2 AL513320.1 AL583722.2 AL589843.1 AL590705.1 AL590714.1 AL590787.1 AL591222.1
AL591845.1 AL592166.1 AL596094.1 AL606468.1 AL645608.8 AL645939.4 AL645941.1 AL663074.1 AL669970.2 AL672277.1 AL732292.2 AL732314.6 ALAD ALAS1 ALCAM ALDH16A1 ALDH1A2 ALDH1A3-AS1 ALDH1L2 ALDH2 ALDH3A2 ALDH5A1 ALDH6A1 ALDH7A1 ALDOA
ALG1 ALG10 ALG10B ALG11 ALG12 ALG13 ALG1L2 ALG1L9P ALG2 ALG3 ALG5 ALG6 ALG8 ALG9 ALKBH1 ALKBH2 ALKBH3 ALKBH4 ALKBH5 ALKBH6 ALKBH7 ALMS1 ALOX12B ALOX5 ALPK1
ALPL ALS2CL ALYREF AMD1 AMDHD2 AMER3 AMFR AMIGO1 AMIGO3 AMMECR1 AMN1 AMN1-AS1 AMOT AMOTL1 AMPD3 AMT ANAPC1 ANAPC10 ANAPC11 ANAPC13 ANAPC15 ANAPC16 ANAPC2 ANAPC4 ANAPC5
ANAPC7 ANG ANGEL1 ANGEL2 ANGPTL2 ANGPTL4 ANGPTL6 ANK1 ANK2 ANKDD1A ANKFY1 ANKH ANKHD1 ANKHD1-DT ANKHD1-EIF4EBP3 ANKLE2 ANKMY1 ANKMY2 ANKRA2 ANKRD10 ANKRD11 ANKRD12 ANKRD13A ANKRD13B ANKRD13C
ANKRD13C-DT ANKRD13D ANKRD16 ANKRD17 ANKRD17-DT ANKRD19P ANKRD20A11P ANKRD23 ANKRD26 ANKRD27 ANKRD28 ANKRD29 ANKRD31 ANKRD33B ANKRD33BP1 ANKRD36 ANKRD36BP2 ANKRD37 ANKRD39 ANKRD40 ANKRD44 ANKRD45 ANKRD46 ANKRD49 ANKRD50
ANKRD52 ANKRD53 ANKRD54 ANKRD55-AS1 ANKRD6 ANKRD62 ANKRD9 ANKS1B ANKS3 ANKS6 ANKUB1 ANKZF1 ANLN ANO1 ANO10 ANO3 ANO6 ANO7 ANO8 ANP32A ANP32B ANP32E ANPEP ANTKMT ANTXR2
ANXA11 ANXA2 ANXA2R ANXA2R-AS1 ANXA4 ANXA5 ANXA6 ANXA7 AOPEP AP000347.2 AP000350.5 AP000355.1 AP000432.1 AP000547.3 AP000640.1 AP000781.1 AP000864.1 AP000892.1 AP000894.4 AP000936.1 AP001005.3 AP001062.2 AP001107.2 AP001107.3 AP001107.5
AP001160.2 AP001160.3 AP001178.1 AP001178.3 AP001267.1 AP001267.2 AP001267.4 AP001269.4 AP001363.2 AP001412.1 AP001432.1 AP001437.1 AP001453.1 AP001496.2 AP001619.1 AP001970.1 AP002478.2 AP003031.1 AP003064.2 AP003068.1 AP003119.3 AP003419.2 AP003419.3 AP003555.1 AP003555.2
AP004609.1 AP004609.3 AP005264.1 AP005329.3 AP005432.2 AP006287.2 AP006621.1 AP1AR AP1M1 AP1S1 AP1S2 AP2A1 AP2A2 AP2M1 AP2S1 AP3B1 AP3B2 AP3D1 AP3M2 AP3S2 AP4B1 AP4M1 AP4S1 AP5M1 AP5S1
AP5Z1 APAF1 APBA1 APBB2 APBB3 APC2 APEH APEX1 APH1A API5 APIP APLF APLP1 APLP2 APMAP APOBEC3B APOBEC3C APOBEC3D APOL2 APOL3 APOLD1 APOO APOOL APP APP-DT
APPL1 APPL2 APRT APTR APTX AQP11 AQP3 AQR ARAP1 ARB2A ARCN1 AREG ARF1 ARF3 ARF5 ARF6 ARFGAP1 ARFGAP2 ARFGAP3 ARFGEF1 ARFGEF1-DT ARFGEF2 ARFRP1 ARG2 ARGLU1
ARHGAP1 ARHGAP12 ARHGAP18 ARHGAP19 ARHGAP19-SLIT1 ARHGAP20 ARHGAP21 ARHGAP22 ARHGAP24 ARHGAP28 ARHGAP29 ARHGAP31 ARHGAP31-AS1 ARHGAP33 ARHGAP4 ARHGAP40 ARHGAP44 ARHGAP5 ARHGDIA ARHGEF1 ARHGEF10 ARHGEF10L ARHGEF11 ARHGEF12 ARHGEF16
ARHGEF17 ARHGEF17-AS1 ARHGEF18 ARHGEF19 ARHGEF2 ARHGEF26 ARHGEF26-AS1 ARHGEF3 ARHGEF33 ARHGEF37 ARHGEF39 ARHGEF40 ARHGEF7 ARID1A ARID1B ARID2 ARID3B ARID4A ARID5A ARID5B ARIH1 ARIH2 ARK2N ARL1 ARL13B
ARL14EP ARL15 ARL16 ARL2 ARL2-SNX15 ARL2BP ARL3 ARL4A ARL5A ARL6IP1 ARL6IP4 ARL6IP6 ARL8A ARL8B ARMC1 ARMC10 ARMC2 ARMC5 ARMC7 ARMC8 ARMH1 ARMH3 ARMH4 ARNT ARPC1A
ARPC1B ARPC2 ARPC3 ARPC5 ARPC5L ARPP19 ARRB2 ARRDC1 ARRDC1-AS1 ARRDC2 ARRDC3 ARRDC3-AS1 ARSD ARSI ARSK ART5 ARV1 ARVCF ASAH1 ASAH2B ASAP1 ASAP2 ASAP3 ASB1 ASB13
ASB16-AS1 ASB6 ASB8 ASCC1 ASCC2 ASCC3 ASF1A ASF1B ASGR1 ASH2L ASIC1 ASIC4 ASL ASNS ASNSD1 ASPH ASPHD1 ASPHD2 ASPNAT ASPSCR1 ASS1 ASTE1 ASTL ASTN2 ASXL1
ASXL2 ATAD2 ATAD2B ATAD3A ATAD3B ATAD5 ATE1 ATF2 ATF3 ATF4 ATF5 ATF7-NPFF ATF7IP ATG10 ATG101 ATG13 ATG14 ATG16L1 ATG16L2 ATG2A ATG3 ATG4B ATG4C ATG5 ATG7
ATG9A ATIC ATL1 ATL2 ATL3 ATM ATMIN ATN1 ATOH8 ATOSA ATOX1 ATP10A ATP11B ATP13A1 ATP13A2 ATP13A3 ATP13A4 ATP1A3 ATP1B1 ATP1B3 ATP23 ATP2A1 ATP2A1-AS1 ATP2A2 ATP2A3
ATP2B1 ATP5F1A ATP5F1C ATP5F1D ATP5F1E ATP5MC1 ATP5MC2 ATP5MC3 ATP5ME ATP5MF ATP5MF-PTCD1 ATP5MG ATP5MJ ATP5MK ATP5PF ATP5PO ATP6AP2 ATP6V0A1 ATP6V0A2 ATP6V0B ATP6V0C ATP6V0E2 ATP6V0E2-AS1 ATP6V1B1-AS1 ATP6V1B2
ATP6V1C1 ATP6V1D ATP6V1E1 ATP6V1E2 ATP6V1F ATP6V1G1 ATP6V1G2 ATP6V1G2-DDX39B ATP7B ATP8A1 ATP8B1 ATP8B1-AS1 ATP8B2 ATP8B3 ATP9B ATPAF1 ATPAF2 ATPSCKMT ATR ATRAID ATXN1 ATXN10 ATXN1L ATXN2 ATXN2-AS
ATXN2L ATXN3 ATXN7 ATXN7L1 ATXN7L3 ATXN7L3B AUH AUNIP AUP1 AURKA AURKAIP1 AUTS2 AVL9 AVPR1A AXDND1 AXIN1 AXIN2 AXL AZI2 AZIN1 AZIN2 B2M B3GALNT1 B3GALNT2 B3GALT4
B3GALT6 B3GALT9 B3GAT3 B3GLCT B3GNT4 B4GALNT1 B4GALT1 B4GALT1-AS1 B4GALT2 B4GALT3 B4GALT4 B4GALT6 B4GALT7 B4GAT1 B4GAT1-DT B9D1 B9D2 BABAM2 BACC1 BACE1 BACH2 BAD BAG1 BAG2 BAG3
BAG5 BAG6 BAHCC1 BAIAP2 BAIAP2-DT BAIAP2L1 BAIAP3 BAK1 BANF1 BANP BAP1 BARD1 BARHL1 BASP1 BATF2 BATF3 BAX BAZ1A BAZ1A-AS1 BAZ1B BAZ2A BBC3 BBIP1 BBLN BBOF1
BBOX1-AS1 BBS1 BBS2 BBS5 BBS7 BBS7-DT BCAN-AS2 BCAP29 BCAR1 BCAR3 BCAS2 BCAS3 BCAS4 BCAT1 BCAT2 BCCIP BCDIN3D BCDIN3D-AS1 BCKDHA BCKDHB BCL2 BCL2L1 BCL2L11 BCL2L12 BCL2L13
BCL2L2 BCL2L2-PABPN1 BCL3 BCL6 BCL6B BCL7A BCL7B BCL7C BCL9 BCL9L BCOR BCORL1 BCR BCRP2 BCRP8 BCS1L BDH1 BDKRB2 BDNF BDP1 BECN1 BEND3 BEND6 BEND7 BEST1
BEX4 BFAR BFSP1 BHLHE22-AS1 BHLHE40-AS1 BHLHE41 BICC1 BICD1 BICD2 BICDL1 BICRA BICRA-AS2 BICRAL BIN1 BIRC2 BIRC3 BIRC5 BIVM BKGD BLCAP BLM BLMH BLOC1S1 BLOC1S2 BLOC1S5
BLOC1S5-TXNDC5 BLOC1S6 BLTP1 BLTP2 BLTP3A BLTP3B BLTP3B-DT BLVRA BLVRB BLZF1 BMAL1 BMAL2 BMERB1 BMF BMI1 BMP1 BMP2K BMP2K-DT BMP6 BMP8B BMPR1A BMS1 BMS1P4 BMS1P4-AGAP5 BNC2
BNIP1 BNIP2 BNIP3L BOC BOD1 BOD1L1 BOLA1 BOLA3 BOLA3-DT BORA BORCS5 BORCS7 BORCS8 BPGM BPHL BPNT1 BPNT2 BPTF BRAF BRAT1 BRCA1 BRCA2 BRCC3 BRD2 BRD3
BRD3OS BRD4 BRD7 BRD9 BRF1 BRF2 BRI3 BRINP2 BRIP1 BRIX1 BRK1 BRME1 BRMS1 BRMS1L BROX BRPF1 BRPF3 BRSK1 BRSK2 BRWD1 BSCL2 BSDC1 BSG BSN BSN-DT
BST1 BTAF1 BTBD1 BTBD10 BTBD3 BTBD7 BTBD9 BTD BTF3 BTF3L4 BTG1 BTG2 BTG2-DT BTG3 BTK BTNL12P BUB1B BUB3 BUD13 BUD13-DT BUD23 BUD31 BX255925.1 BX284668.6 BX323046.1
BYSL BZW1 BZW1-AS1 BZW2 C10orf143 C10orf67 C10orf88 C10orf88B C10orf95-AS1 C11orf21 C11orf24 C11orf58 C11orf65 C11orf68 C11orf91 C12orf43 C12orf60 C12orf76 C14orf119 C14orf93 C15orf40 C15orf61 C16orf86 C16orf95 C16orf95-DT
C17orf100 C17orf58 C17orf75 C18orf54 C19orf12 C19orf25 C19orf38 C19orf44 C19orf47 C19orf48P C19orf53 C19orf73 C1D C1GALT1C1 C1orf122 C1orf159 C1orf174 C1orf216 C1orf220 C1orf35 C1orf50 C1orf53 C1orf74 C1QBP C1QL1
C1QTNF1 C1QTNF2 C1QTNF9B C1R C1RL C1RL-AS1 C1S C2 C20orf144 C20orf96 C21orf58 C21orf91 C22orf23 C22orf39 C22orf46P C2CD2 C2CD2L C2CD3 C2CD4C C2CD5 C2orf15 C2orf68 C2orf69 C2orf76 C2orf92
C3orf18 C3orf38 C3orf49 C3orf52 C4orf33 C4orf36 C4orf46 C4orf51 C4orf54 C5AR1 C5orf22 C5orf24 C5orf47 C5orf52 C6orf118 C6orf141 C6orf47 C6orf52 C6orf62 C6orf89 C7orf25 C7orf57 C8G C8orf33 C8orf44
C8orf48 C8orf58 C8orf76 C8orf82 C8orf88 C9orf163 C9orf40 C9orf43 C9orf72 C9orf78 C9orf85 CA1 CA11 CA12 CA13 CA2 CA5B CA5BP1 CAAP1 CAB39 CAB39L CABIN1 CABLES1 CABLES2 CABP1
CABP1-DT CACFD1 CACHD1 CACNA1G CACNA1H CACNA2D4 CACNB3 CACNG2 CACTIN CACUL1 CACYBP CAD CADM1 CADM4 CAGE1 CALB2 CALCOCO1 CALD1 CALM1 CALM2 CALM3 CALR CALR3 CALU CAMK1
CAMK1D CAMK2B CAMK2D CAMK2G CAMK4 CAMKK2 CAMLG CAMSAP1 CAMSAP2 CAMTA1 CAMTA2 CAND1 CAND2 CANT1 CANX CAP1 CAPG CAPN10 CAPN12 CAPN14 CAPN15 CAPN2 CAPNS1 CAPRIN1 CAPS2
CAPZA1 CAPZA2 CAPZB CARD10 CARD19 CARD8 CARF CARHSP1 CARHSP1-DT CARM1 CARMIL1 CARMIL3 CARNMT1 CARS1 CARS2 CASC11 CASC2 CASC3 CASD1 CASK CASKIN1 CASKIN2 CASP1 CASP2 CASP3
CASP6 CASP7 CASP8 CASP8AP2 CASP9 CAST CASTOR1 CASTOR2 CASTOR3P CASZ1 CAT CATIP CATSPER2P1 CATSPERD CATSPERE CATSPERG CAV1 CAVIN1 CAVIN2 CAVIN3 CBARP CBFA2T2 CBFA2T3 CBFB CBL
CBLB CBLL1 CBLN1 CBLN3 CBR1 CBR3-AS1 CBR4 CBX1 CBX2 CBX3 CBX3P2 CBX4 CBX5 CBX6 CBX7 CBX8 CBY1 CC2D1A CC2D1B CC2D2A CC2D2B CCAR1 CCAR2 CCDC102A CCDC102B
CCDC106 CCDC107 CCDC110 CCDC112 CCDC117 CCDC12 CCDC121 CCDC125 CCDC127 CCDC13 CCDC134 CCDC136 CCDC137 CCDC138 CCDC14 CCDC142 CCDC144A CCDC144CP CCDC146 CCDC148 CCDC149 CCDC15 CCDC150 CCDC157 CCDC159
CCDC163 CCDC167 CCDC171 CCDC174 CCDC18 CCDC181 CCDC186 CCDC190 CCDC191 CCDC194 CCDC196 CCDC25 CCDC28A CCDC28A-AS1 CCDC28B CCDC3 CCDC30 CCDC34 CCDC40 CCDC43 CCDC47 CCDC51 CCDC57 CCDC59 CCDC6
CCDC63 CCDC66 CCDC7 CCDC71 CCDC71L CCDC74B CCDC77 CCDC78 CCDC8 CCDC80 CCDC82 CCDC83 CCDC85A CCDC85C CCDC86 CCDC87 CCDC88A CCDC88B CCDC9 CCDC91 CCDC92 CCDC92B CCDC93 CCER1 CCHCR1
CCM2 CCM2L CCN1 CCN2 CCN4 CCNA2 CCNB3 CCNC CCND1 CCND3 CCNDBP1 CCNE1 CCNE2 CCNF CCNG2 CCNH CCNI CCNJL CCNK CCNL1 CCNL2 CCNO CCNO-DT CCNQ CCNT2
CCNY CCNYL2 CCP110 CCPG1 CCR10 CCR5AS CCRL2 CCS CCSAP CCSER2 CCT2 CCT3 CCT4 CCT5 CCT6A CCT6B CCT6P1 CCT6P3 CCT7 CCT7P2 CCT8 CCZ1B CCZ1P1 CD101-AS1 CD109
CD109-AS1 CD151 CD164 CD19 CD24 CD247 CD274 CD2BP2 CD320 CD37 CD4 CD44 CD44-DT CD46 CD46P1 CD55 CD59 CD63 CD63-AS1 CD72 CD83 CD8A CD9 CD99L2 CD99P1
CDADC1 CDAN1 CDC123 CDC14A CDC14B CDC16 CDC20B CDC23 CDC25A CDC25B CDC25C CDC26 CDC34 CDC37 CDC37L1 CDC37L1-DT CDC40 CDC42 CDC42BPA CDC42BPG CDC42EP1 CDC42EP3 CDC42EP4 CDC42SE1 CDC42SE2
CDC45 CDC50A CDC6 CDC7 CDC73 CDCA2 CDCA3 CDCA4 CDCA5 CDCA7 CDCA7L CDCP2 CDH13-AS2 CDH18 CDH2-AS1 CDH22 CDHR2 CDHR3 CDHR4 CDIN1 CDIPT CDIPTOSP CDK1 CDK10 CDK11A
CDK11B CDK13 CDK14 CDK16 CDK17 CDK19 CDK2 CDK2AP1 CDK2AP2 CDK4 CDK5 CDK5R1 CDK5RAP1 CDK5RAP2 CDK5RAP3 CDK6 CDK8 CDK9 CDKAL1 CDKL3 CDKL5 CDKN1A CDKN1B CDKN1C CDKN2A
CDKN2AIP CDKN2C CDKN2D CDNF CDON CDPF1 CDR2 CDR2-DT CDRT15P3 CDS2 CDT1 CDV3 CDYL CDYL-AS1 CEACAM1 CEACAM16-AS1 CEBPA CEBPA-DT CEBPG CEBPZ CELF1 CELF4 CELF5 CELF6 CELSR3
CEMIP2 CEMP1 CENATAC CENPA CENPB CENPBD1P CENPC CENPE CENPF CENPH CENPI CENPK CENPL CENPM CENPN CENPO CENPP CENPQ CENPS CENPS-CORT CENPT CENPU CENPV CENPW CENPX
CEP112 CEP120 CEP128 CEP131 CEP135 CEP15 CEP152 CEP162 CEP164 CEP170 CEP19 CEP192 CEP20 CEP250 CEP290 CEP295 CEP350 CEP41 CEP43 CEP44 CEP55 CEP57 CEP57L1 CEP63 CEP68
CEP70 CEP78 CEP83 CEP83-DT CEP85 CEP85L CEP89 CEP95 CEPT1 CERCAM CERS2 CERS4 CERS6 CERT1 CES2 CETN3 CETN3-AS1 CFAP119 CFAP161 CFAP20 CFAP20DC CFAP210 CFAP221 CFAP263 CFAP298
CFAP298-TCP10L CFAP36 CFAP410 CFAP418 CFAP43 CFAP52 CFAP53 CFAP54 CFAP58 CFAP58-DT CFAP61 CFAP65 CFAP68 CFAP73 CFAP74 CFAP77 CFAP91 CFAP96 CFAP97 CFAP99 CFDP1 CFH CFL1 CFL2 CFLAR
CFLAR-AS1 CGB2 CGB7 CGGBP1 CGRRF1 CHAC1 CHAF1A CHAF1B CHAMP1 CHCHD1 CHCHD10 CHCHD2 CHCHD3 CHCHD4 CHCHD5 CHCHD6 CHCHD7 CHCT1 CHD1 CHD1L CHD2 CHD3 CHD6 CHD7 CHD8
CHD9 CHDH CHEK1 CHEK2 CHERP CHFR CHGB CHIC2 CHIT1 CHKB CHKB-CPT1B CHKB-DT CHLSN CHM CHML CHMP1A CHMP1B CHMP3 CHMP4A CHMP4B CHMP5 CHMP6 CHMP7 CHN1 CHP1
CHPF CHRAC1 CHRM2 CHRNA5 CHRNB4 CHROMR CHST10 CHST11 CHST12 CHST3 CHSY1 CHTF18 CHTF8 CHTOP CHURC1 CHURC1-FNTB CIAO1 CIAO2A CIAO2B CIAO3 CIB1 CIB2 CIB4 CIC CIDEB
CIDECP1 CIMIP5 CIMIP6 CINP CIP2A CIPC CIRBP CISD2 CISD3 CIT CITED1 CITED4 CIZ1 CKAP2 CKAP2-DT CKAP2L CKAP4 CKAP5 CKB CKLF CKLF-CMTM1 CKMT2-AS1 CKS2 CLASP1 CLASP2
CLASRP CLBA1 CLCC1 CLCF1 CLCN2 CLCN3 CLCN6 CLCN7 CLDN1 CLDN12 CLDN14-AS1 CLDN16 CLDN23 CLDN6 CLDND1 CLDND1-AS1 CLDND2 CLEC16A CLEC2B CLEC4OP CLGN CLHC1 CLIC1 CLIC4 CLINT1
CLIP2 CLIP3 CLK1 CLK2 CLK3 CLMP CLN3 CLN5 CLN6 CLN8 CLNS1A CLOCK CLP1 CLPB CLPP CLPTM1 CLPTM1L CLPX CLSPN CLSTN3 CLTA CLTB CLTC CLTCL1 CLU
CLUH CLUL1 CLYBL CMBL CMC1 CMC2 CMC4 CMIP CMPK1 CMPK2 CMTM3 CMTM4 CMTR1 CMTR2 CNBD2 CNEP1R1 CNGA1 CNGA4 CNIH1 CNIH2 CNIH3 CNIH3-AS2 CNIH4 CNN3 CNNM2
CNNM3 CNNM4 CNOT1 CNOT10 CNOT11 CNOT12 CNOT2 CNOT3 CNOT4 CNOT6 CNOT6L CNOT7 CNOT8 CNOT9 CNP CNPPD1 CNPY3 CNPY4 CNST CNTD1 CNTLN CNTN5 CNTNAP1 CNTNAP2 CNTRL
CNTROB COA1 COA3 COA4 COA5 COA7 COA8 COG1 COG2 COG3 COG4 COG6 COG7 COG8 COIL COL16A1 COL19A1 COL1A1 COL1A2 COL27A1 COL3A1 COL4A1 COL4A5 COL4A6 COL5A1
COL6A1 COL6A4P1 COL7A1 COL9A2 COLEC10 COLGALT1 COMMD1 COMMD2 COMMD3 COMMD4 COMMD5 COMMD6 COMMD7 COMMD8 COMMD9 COMT COMTD1 COP1 COPB1 COPB2 COPB2-DT COPE COPRS COPS2 COPS3
COPS4 COPS5 COPS6 COPS7A COPS7B COPS8 COPS8-DT COPS9 COPZ1 COQ10A COQ10B COQ2 COQ4 COQ5 COQ6 COQ7 COQ7-DT COQ8A COQ8B CORO1A CORO1B CORO1C CORO2A CORO2B CORO6
CORO7 CORO7-PAM16 COTL1 COX10 COX10-DT COX11 COX14 COX15 COX16 COX17 COX18 COX20 COX4I1 COX5A COX5B COX6A1 COX6B1 COX6B2 COX6C COX6CP5 COX7A2L COX7C COX8A COXFA4L3 CP
CPAMD8 CPAP CPB2-AS1 CPD CPE CPEB1 CPEB2 CPEB2-DT CPEB3 CPED1 CPLX1 CPNE2 CPNE4 CPNE7 CPNE8 CPOX CPPED1 CPS1 CPSF1 CPSF2 CPSF3 CPSF4 CPSF6 CPSF7 CPT1A
CPT1B CPT1C CPT2 CPTP CR1L CRABP2 CRACR2A CRACR2B CRADD CRAMP1 CRAT CRBN CREB1 CREB3 CREB3L2 CREB3L4 CREB5 CREBBP CREBL2 CREBRF CREBZF CREG1 CRELD1 CRELD2 CREM
CRIP1 CRIPT CRK CRKL CRLF1 CRLF3 CRLS1 CRNKL1 CROCC CROCCP2 CROCCP3 CROT CRPPA-AS1 CRTC1 CRTC2 CRTC3 CRTC3-AS1 CRY1 CRY2 CRYBG1 CRYBG2 CRYL1 CRYZL1 CS CSAD
CSE1L CSE1L-DT CSF1 CSGALNACT1 CSGALNACT2 CSGALNACT2-DT CSHL1 CSK CSNK1A1 CSNK1D CSNK1E CSNK1G2 CSNK1G3 CSNK2A1 CSNK2A2 CSNK2B CSPP1 CSRNP2 CSRP1 CSRP1-AS1 CSRP2 CST3 CST9 CSTB CSTF1
CSTF2T CSTF3 CSTF3-DT CSTPP1 CT45A1 CT62 CT75 CTBP1 CTBP1-AS CTBP1-DT CTBP2 CTCF CTCFL CTDNEP1 CTDP1 CTDP1-DT CTDSP1 CTDSPL CTDSPL2 CTIF CTNNA1 CTNNA1-AS1 CTNNB1 CTNNBIP1 CTNNBL1
CTNND1 CTNS CTPS1 CTR9 CTSA CTSB CTSC CTSD CTSH CTSL CTSO CTSV CTTN CTU1 CTU2 CUEDC1 CUEDC2 CUL1 CUL2 CUL3 CUL4A CUL5 CUL7 CUL9 CUTA
CUTC CUX1 CWC15 CWC22 CWC25 CWC27 CWF19L1 CXADR CXCL10 CXCL12 CXCL2 CXorf58 CXXC1 CXXC5 CYB561A3 CYB561D1 CYB561D2 CYB5A CYB5B CYB5D1 CYB5D2 CYB5R1 CYB5R3 CYB5R5 CYBA
CYC1 CYCS CYLD CYLD-AS1 CYP1A1 CYP2E1 CYP2R1 CYP2U1 CYP46A1 CYP4V2 CYP51A1 CYP51A1-AS1 CYREN CYRIB CYTH1 CYTH2 CYTH3 CYTOR CZIB CZIB-DT D2HGDH DAAM1 DAB1 DAB2IP DACH1
DACT3 DACT3-AS1 DAD1 DAG1 DAGLA DAGLB DAND5 DAP DAP-DT DAP3 DAPK1 DAPK2 DARS1 DAW1 DAXX DAZAP1 DBF4 DBI DBIL5P DBN1 DBNDD1 DBNDD2 DBNL DBR1 DBT
DCAF1 DCAF10 DCAF11 DCAF12 DCAF13 DCAF15 DCAF16 DCAF17 DCAF4 DCAF5 DCAF6 DCAF7 DCAF8 DCAKD DCBLD1 DCBLD2 DCDC1 DCK DCLK2 DCLRE1A DCLRE1B DCLRE1C DCP1A DCP1B DCP2
DCPH1 DCTN1 DCTN2 DCTN4 DCTN5 DCTPP1 DCUN1D1 DCUN1D2 DCUN1D3 DCUN1D4 DCUN1D5 DCXR DCXR-DT DDA1 DDAH1 DDAH2 DDB1 DDB2 DDHD2 DDI2 DDIT4 DDOST DDR1 DDR2 DDX1
DDX10 DDX11 DDX11-AS1 DDX11L10 DDX11L5 DDX17 DDX18 DDX19A DDX19A-DT DDX19B DDX21 DDX23 DDX24 DDX25 DDX27 DDX31 DDX39A DDX39B DDX39B-AS1 DDX3X DDX41 DDX42 DDX46 DDX47 DDX49
DDX5 DDX50 DDX51 DDX52 DDX55 DDX59 DDX59-AS1 DDX6 DEAF1 DECR1 DECR2 DEDD DEDD2 DEF8 DEGS1 DEK DELE1 DEMA1 DENND10 DENND11 DENND1A DENND1C DENND2B DENND2D DENND3
DENND3-AS1 DENND4A DENND4B DENND4C DENND6A DENND6A-DT DENND6B DENR DEPDC1 DEPDC1B DEPDC4 DEPDC5 DEPTOR DERA DERL2 DERL3 DESI1 DESI2 DET1 DEUP1 DEXI DFFA DGAT1 DGAT2 DGAT2-DT
DGCR2 DGCR6L DGCR8 DGKA DGKD DGKE DGKG DGKH DGKQ DGKZ DGLUCY DGUOK DHCR24 DHDDS DHFR DHFR2 DHH-AS1 DHODH DHPS DHRS11 DHRS12 DHRS13 DHRS3 DHRS4 DHRS4-AS1
DHRS4L1 DHRS4L2 DHRS7 DHRS7B DHTKD1 DHX15 DHX16 DHX29 DHX30 DHX33 DHX34 DHX35 DHX37 DHX38 DHX40 DHX58 DHX8 DHX9 DIABLO DIAPH1 DIAPH3 DICER1-AS1 DIDO1 DIMT1 DIP2A
DIP2B DIP2C DIPK1B DIPK2A DIRC3 DIS3 DIS3L DIS3L-AS1 DIS3L2 DISC1 DISP2 DISP3 DIXDC1 DKFZP434A062 DKK1 DKK2 DKKL1 DLAT DLC1 DLD DLEU2 DLG1 DLG2 DLG3 DLG4
DLG5 DLGAP4 DLGAP5 DLL1 DLL3 DLST DLX1 DMAC2 DMAC2L DMAP1 DMC1 DMGDH DMKN DMPK DMTF1 DMTF1-AS1 DMTN DMWD DMXL1 DMXL2 DNA2 DNAAF1 DNAAF10 DNAAF11 DNAAF3
DNAAF4 DNAAF4-CCPG1 DNAAF5 DNAAF8 DNAAF9 DNAH14 DNAH2 DNAH6 DNAI1 DNAI4 DNAJA1 DNAJA3 DNAJB1 DNAJB11 DNAJB12 DNAJB14 DNAJB4 DNAJB5 DNAJB5-DT DNAJB6 DNAJB9 DNAJC1 DNAJC10 DNAJC11 DNAJC13
DNAJC14 DNAJC16 DNAJC17 DNAJC18 DNAJC19 DNAJC21 DNAJC24 DNAJC25 DNAJC25-GNG10 DNAJC28 DNAJC3 DNAJC3-DT DNAJC30 DNAJC4 DNAJC5 DNAJC6 DNAJC7 DNAJC8 DNAJC9 DNAJC9-AS1 DNAL1 DNASE1 DNASE2 DNER DNLZ
DNM1 DNM2 DNM3 DNMBP DNMT1 DNMT3A DNMT3B DNPEP DNPEP-AS1 DNPH1 DNTTIP1 DNTTIP2 DOC2A DOCK1 DOCK10 DOCK11 DOCK5 DOCK7 DOCK7-DT DOCK9 DOHH DOK1 DOK4 DOLK DOLPP1
DONSON DOP1A DORIP1 DOT1L DPAGT1 DPF1 DPF2 DPF3 DPH2 DPH3 DPH5 DPH5-DT DPH6 DPH6-DT DPH7 DPM1 DPM2 DPM3 DPP7 DPP8 DPP9 DPY19L1 DPY19L2 DPY19L2P2 DPY19L2P3
DPY19L3 DPY19L3-DT DPY19L4 DPY30 DPYD DPYSL2 DPYSL3 DR1 DRAM1 DRAM2 DRAP1 DRC1 DRC10 DRC3 DRC4 DRC8 DRC9 DRG1 DRG2 DROSHA DSCC1 DSE DSEL DSG2 DSN1
DST DSTN DTD1 DTD2 DTL DTNA DTNB DTWD1 DTWD2 DTX4 DTYMK DUS1L DUS2 DUS3L DUSP1 DUSP11 DUSP13B DUSP16 DUSP2 DUSP22 DUSP28 DUSP3 DUSP4 DUSP5 DUSP6
DUSP7 DUSP8 DUSP9 DUT DUT-AS1 DVL1 DVL2 DVL3 DXO DYM DYNC1H1 DYNC1I2 DYNC1LI2 DYNC1LI2-DT DYNC2H1 DYNC2I1 DYNC2I2 DYNLL1 DYNLRB1 DYNLRB2 DYNLT2 DYNLT2B DYNLT3 DYRK1A DYRK1B
DYRK3 DYRK4 DYSF DZANK1 DZIP1 DZIP3 E2F1 E2F2 E2F3 E2F4 E2F5 E2F6 E2F7 E4F1 EAF1 EAF2 EAPP EARS2 EBAG9 EBF1 EBF3 EBNA1BP2 EBP EBPL ECD
ECE1 ECE2 ECH1 ECHDC1 ECI1 ECI2 ECI2-DT ECM1 ECPAS ECSIT ECT2 EDC3 EDC4 EDEM1 EDEM2 EDEM3 EDF1 EDRF1 EDRF1-DT EED EEF1A1 EEF1A1P23 EEF1AKMT1 EEF1AKMT2 EEF1AKMT3
EEF1B2 EEF1D EEF1E1 EEF1G EEF2K EEF2KMT EEFSEC EEIG1 EEIG2 EEPD1 EFCAB12 EFCAB13 EFCAB14 EFCAB6 EFCAB6-DT EFCAB7 EFEMP2 EFHB EFHC1 EFHD1 EFHD2 EFL1 EFNA3 EFNA4 EFNA4-EFNA3
EFNA5 EFNB1 EFNB2 EFR3A EFS EGF EGFR EGLN2 EGLN3 EGR1 EGR2 EHBP1 EHD1 EHD2 EHD3 EHD4-AS1 EHHADH EHMT1 EHMT2 EI24 EID1 EID2 EID2B EIF1 EIF1AD
EIF1AX EIF1B EIF2A EIF2AK1 EIF2AK2 EIF2AK3 EIF2AK3-DT EIF2AK4 EIF2B1 EIF2B2 EIF2B3 EIF2B4 EIF2B5 EIF2D EIF2S1 EIF2S2 EIF2S3 EIF3A EIF3B EIF3D EIF3E EIF3F EIF3G EIF3H EIF3K
EIF3L EIF3M EIF4A1 EIF4A2 EIF4A3 EIF4B EIF4E EIF4E1B EIF4E2 EIF4EBP2 EIF4EBP3 EIF4ENIF1 EIF4G1 EIF4G3 EIF4H EIF5A EIF5B EIPR1 ELAC1 ELAC2 ELANE ELAPOR2 ELAVL1 ELF1 ELF2
ELF4 ELFN2 ELK1 ELK4 ELL ELL2 ELL3 ELMOD2 ELN ELOA-AS1 ELOC ELOF1 ELOVL1 ELOVL2 ELOVL2-AS1 ELOVL3 ELOVL4 ELOVL6 ELOVL7 ELP1 ELP2 ELP4 ELP5 ELP6 EMC1
EMC1-AS1 EMC2 EMC3 EMC4 EMC6 EMC7 EMC8 EMC9 EME1 EME2 EMG1 EMG1-1 EMILIN1 EML1 EML2 EML3 EML4 EML5 EML6 EMP1 EMP3 EMSY EMSY-DT ENC1 ENDOD1
ENDOG ENDOU ENDOV ENGASE ENHO ENKD1 ENO1 ENO1-AS1 ENO2 ENO3 ENO4 ENOPH1 ENOSF1 ENPP1 ENPP3 ENSA ENSG00000004866 ENSG00000064489 ENSG00000100101 ENSG00000105793 ENSG00000105889 ENSG00000111671 ENSG00000111780 ENSG00000111850 ENSG00000115239
ENSG00000116957 ENSG00000119812 ENSG00000120709 ENSG00000124224 ENSG00000124593 ENSG00000130703 ENSG00000139323 ENSG00000140650 ENSG00000141858 ENSG00000141979 ENSG00000142539 ENSG00000144455 ENSG00000145075 ENSG00000145391 ENSG00000145979 ENSG00000148362 ENSG00000149557 ENSG00000151067 ENSG00000152926 ENSG00000154874 ENSG00000156273 ENSG00000158169 ENSG00000158747 ENSG00000159216 ENSG00000159239

Factor: RB1 (RB transcriptional corepressor 1)
